# a-TRF2 (4A794) (TERF2)

Organism: Homo sapiens
Source: Harmonizome dataset NURSA Protein Complexes
Set type: protein complex
Association: protein-protein complex associations by identification of protein in complex recovered using IP-MS
Measurement: protein complex by immuno-precipitation followed by mass spectrometry

Genes (71):
- ACTB (actin beta)
- ARAP2 (ArfGAP with RhoGAP domain, ankyrin repeat and PH domain 2)
- BRD4 (bromodomain containing 4)
- CA1 (carbonic anhydrase 1)
- CALML5 (calmodulin like 5)
- CSTA (cystatin A)
- DCD (dermcidin)
- DDX50 (DExD-box helicase 50)
- DMKN (dermokine)
- DNAH8 (dynein axonemal heavy chain 8)
- DSG1 (desmoglein 1)
- EEF1A2 (eukaryotic translation elongation factor 1 alpha 2)
- EEF1B2P3 (eukaryotic translation elongation factor 1 beta 2 pseudogene 3)
- EEF1G (eukaryotic translation elongation factor 1 gamma)
- EIF4A2 (eukaryotic translation initiation factor 4A2)
- EIF4A3 (eukaryotic translation initiation factor 4A3)
- H2AC8 (H2A clustered histone 8)
- H2BC10 (H2B clustered histone 10)
- HNRNPC (heterogeneous nuclear ribonucleoprotein C)
- HNRNPK (heterogeneous nuclear ribonucleoprotein K)
- HNRNPU (heterogeneous nuclear ribonucleoprotein U)
- HRNR (hornerin)
- HSP90AA1 (heat shock protein 90 alpha family class A member 1)
- HSP90AB1 (heat shock protein 90 alpha family class B member 1)
- HSPA1B (heat shock protein family A (Hsp70) member 1B)
- HSPA5 (heat shock protein family A (Hsp70) member 5)
- HSPA6 (heat shock protein family A (Hsp70) member 6)
- HSPA8 (heat shock protein family A (Hsp70) member 8)
- HSPB1 (heat shock protein family B (small) member 1)
- KPNB1 (karyopherin subunit beta 1)
- LMNA (lamin A/C)
- LYZ (lysozyme)
- MATR3 (matrin 3)
- MKI67 (marker of proliferation Ki-67)
- NAIP (NLR family apoptosis inhibitory protein)
- NUMA1 (nuclear mitotic apparatus protein 1)
- ORC1 (origin recognition complex subunit 1)
- PARP1 (poly(ADP-ribose) polymerase 1)
- PCBP1 (poly(rC) binding protein 1)
- PCBP2 (poly(rC) binding protein 2)
- PCMTD1 (protein-L-isoaspartate (D-aspartate) O-methyltransferase domain containing 1)
- PRDX2 (peroxiredoxin 2)
- PTBP1 (polypyrimidine tract binding protein 1)
- RIF1 (replication timing regulatory factor 1)
- RPL11 (ribosomal protein L11)
- RPLP0 (ribosomal protein lateral stalk subunit P0)
- RPLP1 (ribosomal protein lateral stalk subunit P1)
- RPLP2 (ribosomal protein lateral stalk subunit P2)
- RPS27A (ribosomal protein S27a)
- RUVBL1 (RuvB like AAA ATPase 1)
- RUVBL2 (RuvB like AAA ATPase 2)
- S100A9 (S100 calcium binding protein A9)
- SEPTIN2 (septin 2)
- SFPQ (splicing factor proline and glutamine rich)
- SRP14 (signal recognition particle 14)
- TARDBP (TAR DNA binding protein)
- TERF2 (telomeric repeat binding factor 2)
- TERF2IP (TERF2 interacting protein)
- TINF2 (TERF1 interacting nuclear factor 2)
- TP53BP1 (tumor protein p53 binding protein 1)
- TPR (translocated promoter region, nuclear basket protein)
- TRIM28 (tripartite motif containing 28)
- TRIP13 (thyroid hormone receptor interactor 13)
- TUBA1B (tubulin alpha 1b)
- TUBA3E (tubulin alpha 3e)
- TUBB (tubulin beta class I)
- TUBB4B (tubulin beta 4B class IVb)
- U2AF1 (U2 small nuclear RNA auxiliary factor 1)
- VIM (vimentin)
- WDR82 (WD repeat domain 82)
- YBX1 (Y-box binding protein 1)
